# TFE3 (transcription factor binding to IGHM enhancer 3)

Organism: Homo sapiens
Source: ChEA3 tissue library, all tissues
Content: genes co-expressed with the factor in samples of this tissue

Co-expressed genes (300):
LRP10 ZYX GNAI2 VASP GNB2 RAB5C LASP1 NUCB1 CHPF2 PNPLA6 MGAT1 RAB35 SBNO2 GRINA PLEKHM2 TGFB1 PXN SH3BP5L ATXN7L3 SDF4 PPP1R18 ARAP1 STK40 TLN1 TMEM127
WDR1 UPF1 MAPKAPK2 ISY1-RAB43 PLEKHO2 SCAF1 CAPNS1 ZNF865 MYO9B SIRPA SZRD1 TNFRSF1A KLF16 CIC RXRA FLII PPP1R12C OGFR MYH9 NDST1 ARHGEF2 MINK1 PRKACA PHC2 NADK
CTDSP1 FBRS TAOK2 EFHD2 ERF NIBAN2 PPP1R9B TPD52L2 EHBP1L1 NACC1 ANXA11 TCIRG1 ELF4 LAMP1 WDTC1 ANAPC2 GAA FKBP8 ZDHHC5 ACTN1 AKT1 CAPZB FURIN CENPB SEC61A1
DAPK3 CLPTM1 FLNA RPS6KA4 DCAF15 SEPTIN9 TRAPPC14 DNM2 USF2 SPI1 ZDHHC18 TMEM259 CHMP4B PACS1 PIP5K1C REXO1 PBX2 STRN4 RAB1B LRP1 INPPL1 MYO1C APH1A GRN MBOAT7
RARA TMEM184B TRIM8 MAP7D1 ZC3H7B PTPN23 BCL9L SLC6A6 UBTD1 WDR81 IMPDH1 SKI RAPGEF1 MVP TIMP2 CEBPB SBF1 ARRB2 HDAC7 AKT1S1 SLC4A2 ARAP3 CTDNEP1 BAG6 PRKCD
BAX ADAM8 CSNK1G2 NELFB MED25 PGAP6 STAT6 KDM5C MOGS XPO6 ACTN4 ZDHHC7 NCOR2 TYK2 PKN1 CLCN7 ARHGEF11 ABTB1 SUN2 YKT6 PLXNB2 TMBIM1 ZNF710 PACSIN2 HCK
TMEM250 SMG5 ANKRD52 AP5B1 CD81 SH3BP1 BCL3 GSK3A R3HDM4 GAK SHKBP1 FOXO4 SLC16A3 GNB1 DNAJC5 PDLIM7 PPP6R1 PRKCSH LILRB3 PPARD FMNL1 PTPA LMF2 CD151 XAB2
COTL1 SECTM1 INF2 DHX34 TRIM25 TKT U2AF2 ULK1 GANAB INTS1 MAN2B1 VPS37C RRAS CRTAP MGAT4B MSN SLC39A7 SQSTM1 VSIR MMP14 NACC2 NFAM1 LMNA SART1 CNOT12
SUPT6H WBP2 TNIP1 EHD2 EML3 ZSWIM8 AP5Z1 NAGLU GMIP MAFK MAFG MXD4 MAP3K3 CRTC2 FLOT1 GATAD2A SLC12A4 GNA12 GRK2 TBC1D2B PNPLA2 ITPK1 ELL OSCAR MLLT1
AP3D1 TSC22D4 SIN3B SLC38A10 HS1BP3 CCDC71 ATG2A SLC39A13 IKBKG ARL8A TBC1D9B CAMTA2 BTBD2 ABCD1 TSPAN4 ECE1 MGRN1 IRAK1 CTDSP2 APOBR ARHGEF18 RNH1 NFE2L1 GAS2L1 ATOSB
SELENON ANXA6 ATP6V0C IGF2R GRK6 MAP3K11 NBEAL2 MAP2K2 ZNF787 CAPN1 BSG ERGIC1 SURF4 ITGAX SRF ZNF316 SYDE1 POFUT2 CARM1 PIEZO1 PHRF1 DENND5A PILRA ITGB5 HLA-A
BCL6 SLC9A1 CNOT3 ARFGAP1 KDM6B TPM4 ADGRE5 SCYL1 MAP2K3 PRRC2A ATXN2L AP2M1 RCN3 LRRC25 RIPOR1 MYO1F TOM1 RHOG ZER1 STXBP2 PLXND1 UNC93B1 NDOR1 DNASE1L1 GAS6
